Organism: Homo sapiens
Source: DGIdb

Targets (5):
- CYP2C19 (cytochrome P450 family 2 subfamily C member 19): PharmGKB
- PBRM1 (polybromo 1): JAX-CKB
- VHL (von Hippel-Lindau tumor suppressor): JAX-CKB, PharmGKB
- UGT2B17 (UDP glucuronosyltransferase family 2 member B17): PharmGKB
- EPAS1 (endothelial PAS domain protein 1): inhibitor; ChEMBL, GuideToPharmacology

Compound: BELZUTIFAN
